# PMC10962462__F2

Organism: Homo sapiens
Source: Harmonizome dataset PFOCR Pathway Figure Associations 2024
Set type: pathway
Association: protein-pathway associations extracted from figures in published literature
Measurement: association by literature curation

Novel molecular targets in endometrial cancer (EC) (Pathway Figure Optical Character Recognition, )

Genes (15):
ATM, ATR, CCNH, CDK1, CDK7, CGAS, EGFR, MST1, MTOR, MYT1, SAV1, TF, TSC1, WEE1, XPO1

Study: PMC10962462
Link: https://pfocr.wikipathways.org/figures/PMC10962462__F2.html
